# PMC10039534__F2

Organism: Homo sapiens
Source: Harmonizome dataset PFOCR Pathway Figure Associations 2024
Set type: pathway
Association: protein-pathway associations extracted from figures in published literature
Measurement: association by literature curation

Unleashing the potential of combining FGFR inhibitor and immune checkpoint blockade for FGF/FGFR signaling in tumor microenvironment (Pathway Figure Optical Character Recognition, )

Genes (9):
- B2M (beta-2-microglobulin)
- CXCL10 (C-X-C motif chemokine ligand 10)
- FGFR4 (fibroblast growth factor receptor 4)
- FOXP3 (forkhead box P3)
- GSK3B (glycogen synthase kinase 3 beta)
- GZMB (granzyme B)
- IFNG (interferon gamma)
- IL2 (interleukin 2)
- NEDD4 (NEDD4 E3 ubiquitin protein ligase)

Study: PMC10039534
Link: https://pfocr.wikipathways.org/figures/PMC10039534__F2.html
